Central sleep apnea syndrome
Homo sapiens, DisGeNET, all sources

UMLS: C3887547
Class: Disease or Syndrome

Score below 0.1, mostly text-mined (11):
ERCC8, CSH1, CSH2, EPO, HSPA9, LEP, PSG5, TPO, PHOX2B, HSPB7, REM1
